# melanotic mass phenotype

Organism: Drosophila melanogaster
Source: FlyBase phenotype annotations (phenotypic class, or the anatomical structure affected)
Aspect: phenotypic class

Phenotype characterized by the formation of lumps of melanotic tissue inside the body in the absence of foreign bodies or wounding.

Genes whose perturbation gives this phenotype (115):
- MAPk-Ak2 (MAP kinase activated protein-kinase-2): MAPk-Ak2<Δ43> (larval stage, nutrition conditional) PMID:21829386; MAPk-Ak2<Δ38> (larval stage, nutrition conditional) PMID:21829386; MAPk-Ak2<Δ12> (larval stage, nutrition conditional) PMID:21829386; 1 more
- teu (teufel): teu<98> (recessive) PMID:9283598
- morgue (modifier of rpr and grim, ubiquitously expressed): morgue<EP1184> PMID:12021768
- senju (senju): senju<1> (third instar larval stage) PMID:25901322
- tu(2)91k (tu(2)91k): tu(2)91k<C-104> PMID:9107138; tu(2)91k<C-104>
- Elp6 (Elongator complex protein 6): Elp6<2>; Elp6<1>; Elp6<05137> (third instar larval stage) PMID:22645656
- l(2)hemo (lethal (2) hemo): l(2)hemo<unspecified> PMID:11642105
- gig (gigas): gig<25> PMID:10052455; gig<193> PMID:10052455
- mrn (marionette): mrn<1> (larval stage) PMID:17339330
- Spase12 (Spase 12-subunit): Spase12<C24> (somatic clone) PMID:23573290; Spase12<EY10774> (somatic clone) PMID:23573290
- Parg (Poly(ADP-ribose) glycohydrolase): Parg<27.1> (adult stage) PMID:14676324
- hexe (hexe): hexe<77>; hexe<77> (recessive) PMID:9283598
- dor (deep orange): dor<8>
- tu(3)1b (tu(3)1b): tu(3)1b<1>
- tu(3)pb (tu(3)pb): tu(3)pb<1>
- Mt2 (Methyltransferase 2): Mt2<149> (conditional) PMID:23370384
- p38b (p38b MAP kinase): p38b<156A> (drug conditional) PMID:21076039; p38b<d27> (larval stage, nutrition conditional) PMID:21829386; p38b<d27> (larval stage) PMID:21829386
- Antp (Antennapedia): Antp<Aus>; Antp<Aus> (dominant) PMID:9283598
- mer-on-3 (merlin on 3): mer-on-3<14>; mer-on-3<pi9>; mer-on-3<14> (recessive) PMID:9283598
- Vps26 (Vacuolar protein sorting 26): Vps26<G2008> (third instar larval stage) PMID:29028801
- l(1)air11 (lethal aberrant immune response 11): l(1)air11<1> PMID:1907895
- Vps60 (Vacuolar protein sorting 60): Vps60<9.2> (third instar larval stage, cold sensitive) PMID:31412999
- Snx1 (Sorting nexin 1): Snx1<Δ2> (third instar larval stage) PMID:29028801
- efe (efendi): efe<89>; efe<11> (recessive) PMID:9283598; efe<89> (recessive) PMID:9283598; 2 more
- krz (kurtz): krz<S095214> (larval stage, recessive) PMID:10880488; krz<L8> (larval stage, recessive) PMID:10880488; krz<S047819> (larval stage, recessive) PMID:10880488; 3 more
- amanda (amanda): amanda<19> (recessive) PMID:9283598
- l(1)air6 (lethal aberrant immune response 6): l(1)air6<1> PMID:1907895
- stu (small tumoroid): stu<1>
- Tl (Toll): Tl<10b> (dominant, larval stage) PMID:38035083; Tl<10b> (dominant) PMID:9826701
- PI31 (Proteasome inhibitor 31 kDa): PI31<KO> PMID:21529711
- l(1)air12 (lethal aberrant immune response 12): l(1)air12<1> PMID:1907895
- tu-54e: tu-54e<1>
- tu(2)2 (tu(2)2): tu(2)2<1>
- srn (stern): srn<88>; srn<88> (recessive) PMID:9283598
- l(1)air1 (lethal aberrant immune response 1): l(1)air1<1> PMID:1907895
- PolE1 (DNA polymerase epsilon subunit 1): PolE1<pl10R> (recessive, third instar larval stage) PMID:21898761
- Elp3 (Elongator complex protein 3): Elp3<Ex1> PMID:21288872
- tefu (telomere fusion): tefu<stg> (third instar larval stage) PMID:22964637
- Aos1 (Activator of SUMO 1): Aos1<c06048> (third instar larval stage) PMID:22745316
- l(2)gl (lethal (2) giant larvae): l(2)gl<4>
- Mekk1 (Mekk1): Mekk1<Ur36> (larval stage) PMID:21829386; Mekk1<Ur36> (larval stage, nutrition conditional) PMID:21829386
- hop (hopscotch): hop<Tum> (heat sensitive) PMID:11846478; hop<Tum> (heat sensitive) PMID:12324942; hop<Tum> (larval stage, heat sensitive) PMID:31891940; 14 more
- Top1 (Topoisomerase 1): Top1<G0134>; Top1<G0201> (larval stage)
- tu(2)49k (tu(2)49k): tu(2)49k<1>
- l(1)air9 (lethal aberrant immune response 9): l(1)air9<1> PMID:1907895
- tu(2)bw (tumor (2) brown): tu(2)bw<36a>; tu(2)bw<1>; tu(2)bw<50j>; 2 more
- tu(3)mt (tu(3)mt): tu(3)mt<1>
- Ocrl (Oculocerebrorenal syndrome of Lowe): Ocrl<Δ4> (third instar larval stage) PMID:29028801; Ocrl<Δ3> (third instar larval stage) PMID:29028801
- tu(2)48 (tumor(2)48): tu(2)48<1>
- Hsc70-4 (Heat shock protein 70 cognate 4): Hsc70-4<03550> (recessive) PMID:9335599
- mali (mali): mali<MN> (recessive) PMID:9283598; mali<27>
- tu(2)59h (tu(2)59h): tu(2)59h<1>
- lola (longitudinals lacking): lola<KO.O> (third instar larval stage) PMID:29212035; lola<KO.O> (adult stage) PMID:29212035
- Atg6 (Autophagy-related 6): Atg6<1> (recessive, third instar larval stage) PMID:23406899
- tu(2)48j (tumor(2)48j): tu(2)48j<1>
- ird9: ird9<1> PMID:11560896
- dra: dra<47> (recessive) PMID:9283598
- Dark (Death-associated APAF1-related killer): Dark<CD8> (recessive) PMID:10559939; Dark<CD4> (recessive) PMID:10559939
- InR (Insulin-like receptor): InR<05545> (third instar larval stage) PMID:22645656
- ird27 (immune response deficient 27): ird27<1> PMID:11560896
- Rabex-5 (Rabaptin-5-associated exchange factor for Rab5): Rabex-5<ex40> (P-stage, recessive) PMID:20655224; Rabex-5<ex9> (P-stage, recessive) PMID:20655224; Rabex-5<ex42> (P-stage, recessive) PMID:20655224; 3 more
- ssp (sunspot): ssp<598> (third instar larval stage) PMID:20430750
- l(1)air15 (lethal aberrant immune response 15): l(1)air15<1> PMID:1907895
- Mitofilin (mitofilin): Mitofilin<LL02849> (larval stage) PMID:28904209
- l(1)air14 (lethal aberrant immune response 14): l(1)air14<1> PMID:1907895
- l(1)G0209: l(1)G0209<G0209>
- Yeti (yeti): Yeti<LP1> (larval stage) PMID:24652835
- glob1 (globin 1): glob1<KG06649> (pupal stage) PMID:26426154; glob1<KG06649> (larval stage) PMID:26426154
- l(3)mbn (lethal (3) malignant blood neoplasm): l(3)mbn<unspecified> PMID:12598653
- Adgf-A (Adenosine deaminase-related growth factor A): Adgf-A<AGFP> PMID:21412432
- corto (corto): corto<420> PMID:9463384
- pic (piccolo): pic<EY01408> PMID:15514059
- Catsup (Catecholamines up): Catsup<22> (dominant) PMID:10471719; Catsup<13> (dominant) PMID:10471719; Catsup<cs2> (dominant) PMID:10471719; 7 more
- Atg8a (Autophagy-related 8a): Atg8a<KG07569> (pupal stage) PMID:23406899
- lwr (lesswright): lwr<4-3> (larval stage) PMID:15882582; lwr<js2>; lwr<js1>
- blp (black pearl): blp<01618> (recessive) PMID:11179663
- Bin1 (Bicoid interacting protein 1): Bin1<R7-18>
- l(1)G0041: l(1)G0041<G0041>
- tu(1)53 (tumor(1)53): tu(1)53<1>
- pita (pita): pita<1> (larval stage, recessive) PMID:14704173; pita<3> (larval stage, recessive) PMID:14704173; pita<k14408> PMID:16369566
- l(1)air10 (lethal aberrant immune response 10): l(1)air10<1> PMID:1907895
- l(1)air3 (lethal aberrant immune response 3): l(1)air3<1> PMID:1907895
- Pen (Pendulin): oho31<k14401b> PMID:7790349
- l(1)air16 (lethal aberrant immune response 16): l(1)air16<c> PMID:1907895; l(1)air16<b> PMID:1907895
- ird6: ird6<1> PMID:11560896
- SkpA (SKP1-related A): SkpA<G0037> (larval stage)
- l(1)air5 (lethal aberrant immune response 5): l(1)air5<1> PMID:1907895
- tu-mwh: tu-mwh<1>
- l(1)air4 (lethal aberrant immune response 4): l(1)air4<1> PMID:1907895
- Clbn (Caliban): Clbn<1Q> (third instar larval stage, conditional) PMID:22964637
- l(1)G0419: l(1)G0419<G0419>
- tu(3)be (benign tumor in chromosome 3): tu(3)be<1>
- Tsc1 (Tsc1): Tsc1<Q600X> (adult stage, somatic clone) PMID:11348592
- cact (cactus): cact<7> PMID:7859742; cact<7> PMID:8674707; cact<7> PMID:9826701
- spag (spaghetti): spag<k12101> PMID:9372188; spag<k12101> PMID:24394412
- rnh1 (ribonuclease H1): rnh1<1> (prepupal stage, recessive) PMID:11523794
- l(1)air13 (lethal aberrant immune response 13): l(1)air13<1> PMID:1907895
- psidin (phagocyte signaling impaired): psidin<1> PMID:11560896
- Spn27A (Serpin 27A): Spn27A<ex32> PMID:12456640; Spn27A<1> (adult stage) PMID:16861233; Spn27A<1> PMID:24788090
- Vps15 (Vacuolar protein sorting 15): Vps15<unspecified> PMID:11560896
- LamC (Lamin C): LamC<hs.PS> (heat sensitive) PMID:10222127
- POSH (Plenty of SH3s): POSH<74> PMID:16179944
- tu(2)W (tumor(2)W): tu(2)W<g>; tu(2)W<1>
- vsg (visgun): vsg<BG00708> PMID:16924678
- ge (genitalless): ge<1> (recessive)
- CSN8 (COP9 signalosome subunit 8): CSN8<50-2> (recessive, third instar larval stage) PMID:18298797
- l(1)air2 (lethal aberrant immune response 2): l(1)air2<1> PMID:1907895
- heix (heixuedian): heix<unspecified> PMID:10471707
- Vps35 (Vacuolar protein sorting 35): Vps35<EY14200> (larval stage) PMID:18057029; Vps35<MH20> (larval stage) PMID:18193037
- E2f1 (E2F transcription factor 1): E2f1<07172> PMID:9271122; E2f1<91> PMID:9271122
- ird8: ird8<unspecified> PMID:11560896
- PPO1 (Prophenoloxidase 1): PPO1<Bc> (dominant, wandering third instar larval stage) PMID:25543001; PPO1<A480V> (larval stage) PMID:25543001
- tu(2)1a (tu(2)1a): tu(2)1a<1>
- Spn28Dc (Serpin 28Dc): Spn28Dc<Δ1> (pupal stage) PMID:18801354; Spn28Dc<Δ1> (larval stage) PMID:18801354
- sub (subito): sub<Dub> (pupal stage) PMID:8005447

Identifier: FBcv:0000446
Parent terms: is a phenotype
